GO term: N-methyltransferase activity
Species: Canis lupus familiaris
Database: Gene Ontology annotations
Description: Catalysis of the transfer of a methyl group to the nitrogen atom of an acceptor molecule.
Identifier: GO:0008170
Parent terms: is a methyltransferase activity
Child terms with annotated genes: rRNA (adenine-N6,N6-)-dimethyltransferase activity (5); phosphatidyl-N-methylethanolamine N-methyltransferase activity (1); mRNA 5'-cap (guanine-N7-)-methyltransferase activity (3); phenylethanolamine N-methyltransferase activity (1); phosphatidylethanolamine N-methyltransferase activity (1); nicotinamide N-methyltransferase activity (2); rRNA (adenine-N6-)-methyltransferase activity (2); arginine N-methyltransferase activity (14); lysine N-methyltransferase activity (53); glycine N-methyltransferase activity (1); protein-L-histidine N-tele-methyltransferase activity (2); protein-glutamine N-methyltransferase activity (4); histamine N-methyltransferase activity (1); rRNA (uridine-N3-)-methyltransferase activity (1); rRNA (cytosine-N4-)-methyltransferase activity (1); protein-L-histidine N-pros-methyltransferase activity (2); tRNA (guanine(10)-N2)-methyltransferase activity (1); tRNA (guanine(26)-N2)-dimethyltransferase activity (1); tRNA (guanine(6)-N2)-methyltransferase activity (1); tRNA (guanine(7)-N2)-methyltransferase activity (1); tRNA (guanine(27)-N2)-dimethyltransferase activity (1)
Aspect: molecular function
Evidence codes: IEA electronic annotation

Genes annotated directly: enables, IEA (7):
HNMT, PRMT1, HEMK1, METTL5, NNMT, PNMT, LOC489397

Further genes annotated to more specific terms (89):
A0A8I3NED1, A0A8I3P325, A0A8I3PGD2, A0A8I3PNT1, ALG9, ANTKMT, ASH1L, ATPSCKMT, CAMKMT, CARM1, CARNMT1, CSKMT, DIMT1, DOT1L, EEF1AKMT1, EEF1AKMT2, EEF1AKMT4, EHMT1, EHMT2, ETFBKMT, EZH1, EZH2, FBL, FBLL1, FBXO11,
GNMT, HEMK2, JARID2, KMT2A, KMT2B, KMT2D, KMT5B, KMT5C, LOC100686099, LOC478072, LOC609469, METTL13, METTL15, METTL18, METTL21A, METTL21C, METTL23, METTL25B, METTL9, NDUFAF7, NSD1, NSD2, NSD3, PEMT, PRDM16,
PRDM2, PRDM6, PRDM8, PRMT2, PRMT3, PRMT5, PRMT6, PRMT7, PRMT8, PRMT9, RNMT, SETBP1, SETD1A, SETD1B, SETD2, SETD3, SETD4, SETD5, SETD6, SETD7, SETDB1, SETDB2, SETMAR, SMYD1, SMYD2,
SMYD3, SMYD5, SUV39H1, SUV39H2, TFB1M, TFB2M, THUMPD3, TP53BP1, TRMT1, TRMT11, TRMT1L, VCPKMT, ZCCHC4, ZNF467
